microRNA set: Cdk6
Species: Mus musculus
Database: miEAA, NPInter mature

microRNAs (8):
- mmu-miR-495-3p
- mmu-miR-1903
- mmu-miR-339-3p
- mmu-miR-494-3p
- mmu-miR-684
- mmu-miR-673-3p
- mmu-miR-3099-3p
- mmu-miR-1192
